# decreased circulating magnesium level

Organism: Mus musculus (genes given as human orthologs)
Source: Harmonizome dataset MPO Gene-Phenotype Associations
Set type: phenotype
Association: gene-phenotype associations from phenotyping studies of knockout mice
Measurement: association by various assays depending on phenotype

Genes (10):
- ACTR6 (actin related protein 6)
- CLDN16 (claudin 16)
- GIT2 (GIT ArfGAP 2)
- KEL (Kell metallo-endopeptidase (Kell blood group))
- SCG5 (secretogranin V)
- SLC12A3 (solute carrier family 12 member 3)
- STK39 (serine/threonine kinase 39)
- TRPM6 (transient receptor potential cation channel subfamily M member 6)
- TRPM7 (transient receptor potential cation channel subfamily M member 7)
- WNK4 (WNK lysine deficient protein kinase 4)

Link: http://www.informatics.jax.org/searches/Phat.cgi?id=MP:0010093
